# regulation of interleukin-12 production

Organism: Homo sapiens
Source: Harmonizome dataset GO Biological Process Annotations 2015
Set type: biological process

Any process that modulates the frequency, rate, or extent of interleukin-12 production. (Gene Ontology, GO_0032655)

Genes (45):
TRAF6, IRAK3, TIRAP, CD36, IRF1, FOXP1, IL23R, CD40, TLR4, TNFSF9, IL12B, TLR2, IRF5, IDO1, CCL19, NFKB1, IL23A, JAK3, NOD2, ACP5, RIPK2, ARRB2, MAST2, HSPD1, IFNG,
RELA, IL10, MEFV, IRF8, LTB, TNFRSF9, CMKLR1, THBS1, LILRB1, CD40LG, TIGIT, CCR7, C1QBP, TLR9, PLCB1, TNFSF4, TLR3, HLA-G, ISL1, REL

Link: http://amigo.geneontology.org/amigo/term/GO:0032655
